Organism: Homo sapiens
Source: ChEA3 tissue library, all tissues
Content: genes co-expressed with the factor in samples of this tissue

Co-expressed genes (300):
KLHL2, GCFC2, SEC63, BLMH, SH3RF1, RPA2, ZNF766, TTBK2, RP11-492I2.1, ORC1, SSH2, MXD1, P2RY13, TLR8, ZNF608, LYN, NCF2, MARCHF6, CSF2RB, TNFRSF10C, VNN2, RP11-52B19.1, MNDA, TLR1, THEMIS2,
FOXRED2, SLC6A6, GCA, TMEM154, BASP1P1, NIN, GLT1D1, PBRM1, LRRK2, RASSF2, TLR6, FPR2, IL17RA, NCOA4, ELL, ADAMTS8, MYO1F, FPR1, ZNF217, TLR4, CXCR2, CTSS, E2F3, BACH1, TLR2,
NADK, CEACAM3, ADGRE3, SMCHD1, ZDHHC18, SORL1, MCL1, EVI2B, IFNGR2, STAT5B, RAF1, SIRPB2, NFAM1, RIPOR2, ITGAX, RNF149, WIPF1, SIRPB1, APAF1, LILRA1, AP5B1, MEGF9, CCR3, LILRB3, KCNE3,
SMAP2, FGR, ADGRG3, CPSF2, FCGR3B, CXCR1, SLC45A4, PLXNC1, TREML4, PROK2, CR1, RCBTB2, SLC12A6, VSIR, IGF2R, HCK, KDM7A, FRAT1, DUTP7, CBL, AQP9, FMNL1, NLRC4, XPO6, FGL2,
TREML2, TREM1, CSF3R, PICALM, NAMPT, ABTB1, OGFRL1, ARAP1, CLEC7A, DENND3, PTAFR, ALOX5, LRRC25, SIGLEC5, LYST, PTPRC, CLEC12A, NCF1B, CHST15, STX11, PLCB2, ATG16L2, DOCK8, TREML3P, PTPRJ,
PBX2, IL6R, TRANK1, DYSF, VASP, NIBAN1, TMEM71, QRICH2, ZNF592, DHX34, SIGLEC14, CPPED1, RASGRP4, AOAH, R3HDM4, NBEAL2, HMGB1P26, ARRB2, ITGAM, CFP, NOD2, APOBR, ADGRE5, IRAK3, MTPN,
ZNF844, MPEG1, ARHGAP30, RESF1, LITAF, TXNIP, MMP25, C5AR1, JAML, AC018755.18, GMIP, MAPK14, PHAF1, DSE, ADAM8, CLEC4E, FYB1, CD300LB, DOK3, SP1, DOCK11, ELF4, PREX1, MAP3K3, CDC42SE1,
AFTPH, TRAPPC14, PLBD1, FAM157A, BCL6, TRIM25, LIPN, HRH2, ARHGAP25, PADI4, LCP1, WAS, ADGRE2, RGS18, STK40, PIK3CG, HERC1, SEC14L1, MTMR12, FOXO3, SPI1, FFAR2, DOCK2, RELT, APOBEC3A,
RP11-488L18.4, TECPR2, SLC25A37, RNF169, CHST11, CCDC88B, TUBB1, DPEP2, USP15, CREB5, ADGRE1, FRAT2, OSBPL8, LILRA2, ITGA6, ADIPOR1, TAC1, CYBB, GPSM3, PIK3CD, FCN1, GMEB2, FCGR2C, TMEM140, SIGLEC9,
PPTC7, HCG27, DAPP1, PRKCB, MAX, GNA13, LILRA6, MEFV, MSL1, PTBP3, NCF1, TGM7, RNASET2, TLN1, STEAP4, PRKCD, P2RY12, KLF13, H2AC6, WDR26, PRMT2IP, CYTH4, CLEC4D, DYRK1A, ARHGAP9,
BRPF1, GRK2, HLA-E, ABCA7, NCKAP1L, PIK3R5, PSTPIP2, ZBTB12BP, TLE3, ACSL1, HK3, PKD1P6, ITM2B, JMJD1C, CYP4F3, MED13L, CD1D, NHSL2, HCLS1, STXBP2, RIOK3, NPL, AC013264.1, DDX17, INKA2,
AC013267.1, SLC46A2, EPB41, PELI1, CLEC12B, RP1-292B18.1, FCGR1BP, ARHGAP45, GP1BA, RASSF3, CCR1, MINDY1, SLC11A1, NEUROD6, BCL11B, DDX60L, CARD8, DMXL2, STK4, AC021876.4, TET3, ADCY7, NCF4, C11orf21, GRAP2

Transcription factor: ZBTB34 (zinc finger and BTB domain containing 34)
